Organism: Homo sapiens
Source: Probes & Drugs

Targets (7):
- ADRA2A (adrenoceptor alpha 2A): antagonist; drug target
- ADRA2B (adrenoceptor alpha 2B): antagonist; drug target
- ADRA2C (adrenoceptor alpha 2C): antagonist; drug target
- HRH1 (histamine receptor H1): inverse agonist
- HTR2A (5-hydroxytryptamine receptor 2A): inverse agonist
- HTR2B (5-hydroxytryptamine receptor 2B): inverse agonist
- HTR2C (5-hydroxytryptamine receptor 2C): inverse agonist

Compound: ESMIRTAZAPINE
